# interleukin-2 receptor activity (GO:0004911)

Organism: Mus musculus
Source: miEAA, GO Annotations indirect mature

microRNAs (1):
mmu-miR-210-3p
